Organism: Mus musculus
Source: DIANA-TarBase v9

Targets supported by HITS-CLIP (2):
- Soat1 (sterol O-acyltransferase 1)
- Hps6 (HPS6, biogenesis of lysosomal organelles complex 2 subunit 3)

microRNA: mmu-miR-6955-3p
